aspartate transmembrane transport
Gallus gallus, Gene Ontology annotations

The process in which aspartate is transported across a lipid bilayer, from one side of a membrane to the other.

Identifier: GO:0015810
Parent terms: is a amino acid transmembrane transport; is a C4-dicarboxylate transport; is a acidic amino acid transport; is a nitrogen compound transport; is a carboxylic acid transmembrane transport
Child terms with annotated genes: D-aspartate transmembrane transport (3); L-aspartate transmembrane transport (6)
Aspect: biological process
Evidence codes: IBA biological aspect of ancestor; IEA electronic annotation

Genes annotated directly (6):
- SLC3A1 (solute carrier family 3 member 1): involved in, IEA
- SLC25A12 (solute carrier family 25 member 12): involved in, IBA; IEA
- SLC25A22 (solute carrier family 25 member 22): involved in, IBA
- LOC107056693 (uncharacterized LOC107056693): involved in, IBA
- LRRC8A (leucine rich repeat containing 8 VRAC subunit A): involved in, IBA
- LRRC8D (leucine rich repeat containing 8 family member D): involved in, IBA; IEA

Further genes annotated to more specific terms (4):
SLC1A1 SLC1A2 SLC1A3 SLC1A4
